Organism: Homo sapiens
Source: Enrichr library lncHUB lncRNA Co-Expression
Set type: genes whose expression correlates most with the named gene across public RNA-seq samples
Resource: https://amp.pharm.mssm.edu/lnchub/

Genes (100):
CNMD, TICAM2, FER, PRRX1, COL8A2, RCN3, CDR1, EDEM3, IL27RA, HAPSTR1, EDIL3, CKLF, TREM1, YIPF5, THBS2, GLT8D2, ITPRIPL2, ZNF267, RPS6KA3, BLID, GXYLT2, DCUN1D3, FGD6, PLXDC2, COL12A1,
CTHRC1, KIAA0825, ALDH1L2, GPX8, COL10A1, FAM227A, OLFML2B, TMEM167A, MAN2A1, SHISA3, DSPP, PDGFC, XPR1, BEAN1, SMAD1, MMP2, MMP11, HHIPL2, ROS1, ANKRD36, COL3A1, CDKL2, MDFIC, TMEM119, OMD,
COL6A3, CLEC7A, P4HA3, LOXL1, COL5A2, WFDC10B, POSTN, FKBP7, CCN4, SPRED1, CHM, OSMR, COL1A2, NTMT2, SRPX2, LRRC15, CDH11, H4C6, CCL13, KCNQ3, STK17B, FAP, LUM, ITGBL1, RUNX2,
CKLF-CMTM1, ANTXR1, PODNL1, CMTM3, RGS17, ITGA11, COL8A1, ADAMTS12, COL1A1, RSPRY1, NDP, WDR74, ANKRD36C, COL11A1, GALNT10, ITGA2, SPINT4, UBTD2, COL5A1, ANKRD36B, HLA-DQB2, GORAB, RO60, CALHM5, WFDC13

Gene set: LINC00922
